microRNA set: NONMMUG007976
Species: Mus musculus
Database: miEAA, NPInter mature

microRNAs (5):
- mmu-miR-7239-3p
- mmu-miR-3064-5p
- mmu-miR-149-5p
- mmu-miR-760-3p
- mmu-miR-3085-3p
